# clomifene

Organism: Homo sapiens
Source: DrugCentral

Targets (29):
- CYP2D6 (cytochrome P450 family 2 subfamily D member 6 (gene/pseudogene)): pIC50 5; enzyme
- ESR1 (estrogen receptor 1): modulator; mechanism of action; pKi 8.886; nuclear hormone receptor
- CHRM4 (cholinergic receptor muscarinic 4): pKi 6.638; gpcr
- DRD3 (dopamine receptor D3): pKi 6.349; gpcr
- CHRM2 (cholinergic receptor muscarinic 2): pKi 5.889; gpcr
- ADRA2B (adrenoceptor alpha 2B): pKi 6.142; gpcr
- EGFR (epidermal growth factor receptor): pIC50 5.979; kinase
- CHRM5 (cholinergic receptor muscarinic 5): pKi 5.896; gpcr
- HTR2A (5-hydroxytryptamine receptor 2A): pKi 6.025; gpcr
- HTR6 (5-hydroxytryptamine receptor 6): pKi 5.71; gpcr
- KCNH2 (potassium voltage-gated channel subfamily H member 2): pIC50 6.745; ion channel
- ADRB3 (adrenoceptor beta 3): pKi 5.371; gpcr
- ADORA3 (adenosine A3 receptor): pKi 5.519; gpcr
- FYN (FYN proto-oncogene, Src family tyrosine kinase): pIC50 5.6; kinase
- ADRA2A (adrenoceptor alpha 2A): pKi 6.455; gpcr
- CHRM1 (cholinergic receptor muscarinic 1): pKi 6.407; gpcr
- SLC6A2 (solute carrier family 6 member 2): pKi 6.068; transporter
- PTGS1 (prostaglandin-endoperoxide synthase 1): pIC50 6.461; enzyme
- ERBB2 (erb-b2 receptor tyrosine kinase 2): pIC50 5.778; kinase
- TACR2 (tachykinin receptor 2): pKi 5.822; gpcr
- EBP (EBP cholestenol delta-isomerase): pKi 9; enzyme
- SLC6A3 (solute carrier family 6 member 3): pKi 6.206; transporter
- HTR2C (5-hydroxytryptamine receptor 2C): pKi 6.177; gpcr
- CHRM3 (cholinergic receptor muscarinic 3): pKi 6.358; gpcr
- SIGMAR1 (sigma receptor chaperone 1): pKi 8.1; membrane receptor
- SLC6A4 (solute carrier family 6 member 4): pKi 6.47; transporter
- ADRA2C (adrenoceptor alpha 2C): pKi 6.668; gpcr
- HTR2B (5-hydroxytryptamine receptor 2B): pKi 6.062; gpcr
- HRH1 (histamine receptor H1): pKi 5.187; gpcr
